Organism: Homo sapiens
Source: Enrichr library UK Biobank GWAS v1
Set type: genes mapped to variants associated with a trait
Resource: https://www.ukbiobank.ac.uk/tag/gwas/

Genes (2585):
A2ML1, AADACL2, ABAT, ABCA1, ABCA12, ABCA13, ABCA4, ABCB10, ABCB5, ABCC12, ABCD3, ABCG1, ABCG8, ABHD17C, ABHD2, ABHD5, ABI1, ABTB2, ACBD5, ACBD6, ACER3, ACOXL, ACSF2, ACSS3, ACTA2,
ACTBL2, ACTL7B, ACTR10, ACTR1B, ACTR3, ACTR3B, ACTRT1, ACVR1, ADAM2, ADAM29, ADAM32, ADAMTS15, ADAMTS16, ADAMTS18, ADAMTS2, ADAMTS3, ADAMTS6, ADAMTS9, ADAMTSL1, ADARB2, ADCK1, ADCYAP1, ADGRA1, ADGRD1, ADGRG3,
ADGRG4, ADGRG7, ADGRL2, ADGRL3, ADGRL4, ADGRV1, ADH4, ADIPOR2, ADISSP, ADK, ADPRH, ADRA1D, AFF2, AFF3, AGAP1, AGBL1, AGBL3, AGBL4, AGL, AGMO, AGR3, AGTPBP1, AGTR1, AGTR2, AHCYL1,
AHCYL2, AHI1, AHR, AIMP1, AIPL1, AJAP1, AK5, AK8, AKAIN1, AKAP11, AKR1C1, ALCAM, ALDH1B1, ALDH8A1, ALG10, ALG10B, ALG14, ALK, ALKBH3, ALMS1, ALOX5, ALOX5AP, ALX1, AMD1, AMELX,
AMN, AMN1, AMPD1, AMPD3, AMY1C, ANAPC1, ANK1, ANK2, ANK3, ANKFN1, ANKRD27, ANKRD28, ANKRD30A, ANKRD30B, ANKRD36C, ANKRD44, ANKRD50, ANKRD62, ANKS1B, ANO3, ANO5, ANO6, ANP32B, ANTXR2, ANXA1,
ANXA10, ANXA13, ANXA2, ANXA5, AOAH, AP3B1, APBB1IP, API5, APOBEC3F, APP, APTX, ARAP2, AREG, ARGLU1, ARHGAP15, ARHGAP18, ARHGAP21, ARHGAP26, ARHGAP32, ARHGAP40, ARHGAP42, ARHGAP45, ARHGAP5, ARHGEF10L, ARHGEF16,
ARHGEF26, ARID1B, ARID2, ARID4A, ARL15, ARL4A, ARL6, ARMC2, ARMC8, ARMH3, ARNT2, ARPC1A, ARPP21, ARRB2, ARRDC3, ARRDC4, ARRDC5, ARSB, ARSG, ASAP1, ASAP2, ASCL4, ASIC2, ASNS, ASPH,
ASPN, ASS1, ASTN2, ASXL1, ATF2, ATF7IP, ATF7IP2, ATG10, ATG101, ATG5, ATG7, ATL1, ATOSA, ATP10B, ATP1A1, ATP2B1, ATP5MG, ATP6V1B1, ATP6V1E2, ATXN1, ATXN7L1, ATXN7L3B, AURKC, AUTS2, AVL9,
B3GLCT, B4GALNT3, B4GALT6, BACE2, BACH1, BACH2, BAG4, BANK1, BANP, BARHL2, BARX2, BBIP1, BBOX1, BBS9, BBX, BCAR3, BCAT1, BCHE, BCKDHB, BCL11A, BCL11B, BCL2, BCL2A1, BCLAF1, BCOR,
BCORL1, BCR, BEST2, BEX1, BICC1, BICDL1, BICRA, BIRC6, BLID, BLM, BLNK, BLOC1S4, BLTP1, BLTP3B, BMP2, BMP2K, BMP4, BMP5, BMP7, BMPR1A, BNC2, BOC, BOD1L1, BORA, BORCS5,
BPIFB3, BPIFB4, BRCA1, BRI3, BRINP1, BRINP3, BRWD3, BSND, BTBD3, BTBD8, BTBD9, BTLA, BUB3, BUD13, C10orf126, C10orf90, C12orf42, C12orf56, C12orf75, C14orf132, C14orf39, C16orf95, C17orf78, C1D, C1orf21,
C1orf87, C1QL2, C2CD4C, C3orf38, C6orf118, C7orf25, C8orf17, C8orf33, C9, CA1, CA10, CAB39, CACNA2D3, CACNB4, CACUL1, CADM1, CADM2, CADPS, CAGE1, CALB1, CALCOCO1, CALCRL, CALN1, CAMK1D, CAMK1G,
CAMK4, CAMKMT, CAMTA1, CAPN11, CAPZA2, CASK, CAV1, CAVIN4, CBLB, CBLN1, CBLN2, CCDC14, CCDC144NL, CCDC167, CCDC178, CCDC179, CCDC18, CCDC198, CCDC50, CCDC54, CCDC66, CCDC73, CCDC82, CCDC85A, CCDC91,
CCL1, CCL28, CCN2, CCN3, CCN6, CCND2, CCND3, CCNE1, CCNG1, CCNH, CCR2, CCRL2, CCSAP, CCSER1, CCSER2, CCT6B, CD2AP, CD300E, CD300LG, CD33, CD34, CD69, CD81, CD82, CD96,
CDA, CDC14B, CDC50CP, CDC73, CDH10, CDH11, CDH12, CDH13, CDH18, CDH19, CDH2, CDH5, CDH6, CDH7, CDH8, CDH9, CDHR2, CDHR3, CDIN1, CDK14, CDK5RAP2, CDKAL1, CDKL1, CDKN2A, CDON,
CDS2, CDYL, CDYL2, CEACAM4, CEACAM5, CEACAM8, CEBPA, CEBPB, CECR2, CELF2, CELF4, CELF5, CENPC, CENPI, CEP170, CEP44, CEP72, CERS3, CFAP20DC, CFAP61, CFAP90, CFTR, CGB3, CHD5, CHD6,
CHD9, CHL1, CHM, CHORDC1, CHRDL1, CHRM2, CHRNA7, CHRNA9, CHST11, CHST14, CHST15, CHST3, CHSY3, CIAO2A, CIBAR1, CITED2, CKM, CKMT2, CLCN6, CLDN10, CLDN17, CLEC14A, CLEC16A, CLEC4D, CLIC5,
CLIC6, CLIP2, CLLU1, CLNK, CLPB, CLPTM1L, CLSTN2, CMC1, CMC2, CMIP, CMPK1, CMPK2, CMTM7, CMYA5, CNIH3, CNKSR2, CNNM2, CNOT2, CNOT6, CNTN3, CNTN4, CNTN5, CNTN6, CNTNAP2, CNTNAP5,
COBL, COG3, COG5, COG6, COL12A1, COL13A1, COL18A1, COL19A1, COL20A1, COL23A1, COL24A1, COL4A5, COL5A1, COL6A6, COL8A1, COL9A1, COMMD10, COQ8B, CORO2B, COX18, COX6A1P2, COXFA4, CPA2, CPAMD8, CPEB2,
CPLX2, CPM, CPNE4, CPPED1, CPSF1, CPVL, CPXCR1, CR1, CRACDL, CRB1, CREB3L4, CREB5, CREBBP, CRHR1, CRIM1, CRISPLD1, CRPPA, CRYBA4, CSGALNACT1, CSMD1, CSMD3, CSNK1E, CSNK1G3, CSRNP3, CSTA,
CSTF2T, CT45A1, CTBP1, CTIF, CTNNA1, CTNNA2, CTNNAL1, CTNNB1, CTNNBIP1, CTNNBL1, CTNND2, CTPS1, CTSB, CUL3, CUL4B, CUX1, CWF19L2, CXCL12, CXCL3, CXCR4, CXXC1, CXXC4, CYLC1, CYP20A1, CYP27C1,
CYP2F1, CYP4X1, CYRIA, CYRIB, CYSLTR2, CYSTM1, CYYR1, DAB1, DACH1, DACH2, DAOA, DAZL, DCAF12L2, DCAF8L1, DCBLD1, DCC, DCDC2C, DCK, DCLK1, DCLK2, DCLK3, DCP1A, DDHD1, DDR2, DDX10,
DDX18, DDX53, DEFB1, DEFB116, DELEC1, DENND1A, DGKB, DGKH, DGKI, DHFR, DHX15, DHX35, DHX40, DHX9, DIAPH2, DIAPH3, DIO3, DIP2A, DIP2C, DIP2C-AS1, DIPK2A, DIPK2B, DIRAS2, DIRC3, DISC1,
DKK3, DLC1, DLG1, DLG2, DLGAP2, DLGAP5, DMAC1, DMD, DMRT2, DMRTA1, DMXL1, DNAAF10, DNAAF6, DNAH1, DNAH11, DNAH5, DNAH9, DNAJC19, DNAL4, DNER, DNMT3A, DOCK10, DOCK2, DOCK3, DOCK5,
DOK5, DOK6, DOP1A, DORIP1, DPF3, DPH6, DPP10, DPP6, DPPA4, DPT, DPY19L4, DPYD, DRD1, DRD2, DROSHA, DSC3, DSEL, DST, DSTYK, DTD1, DTHD1, DTNA, DTNB, DTNBP1, DTWD2,
DUSP1, DUSP4, DYNC1H1, DYNC1I1, DYNC1LI2, DYNC2H1, DYNC2I2, DYRK2, DYRK3, E2F3, EAF2, EBF1, EBF2, ECD, EDA, EDA2R, EDAR, EDC3, EDEM1, EDEM3, EDIL3, EDN3, EDNRA, EEF2KMT, EEIG1,
EEIG2, EFCAB5, EFHB, EFHC1, EFNA5, EFNB2, EGFL6, EGFLAM, EGLN3, EHBP1, EIF3H, ELAPOR1, ELAPOR2, ELAVL2, ELAVL4, ELF3, ELK3, ELL2, ELOVL2, ELOVL5, ELOVL6, ELOVL7, EMC2, EMSY, EMX2,
ENAH, ENOX1, ENOX2, ENPEP, ENTPD2, ENTREP2, EOLA2, EOMES, EPB41L3, EPC1, EPCAM, EPHA3, EPHA4, EPHA5, EPHA6, EPHA7, EPHB1, EPHB3, EPRS1, EPS15, EPS15L1, EPSTI1, ERBB4, ERC2, ERCC4,
ERGIC1, ERI1, ERI3, ERICH1, ERP27, ESCO2, ESRRB, ESRRG, ESX1, ETNK1, ETS2, ETV3, ETV6, EVA1C, EVC, EVI5, EVI5L, EXOC2, EXOC3L4, EXOC5, EXT1, EYA1, EYA2, EYS, EZH2,
F13A1, FAABTP, FABP5, FAF1, FAM107A, FAM117A, FAM124A, FAM133A, FAM135B, FAM149A, FAM151B, FAM163A, FAM169BP, FAM174A, FAM177A1, FAM181B, FAM187B, FAM193A, FAM222A, FAM231A, FAM241A, FAM3C, FAM53B, FAM76B, FAM78B,
FAM9C, FANCB, FANCC, FAR1, FAS, FASTKD2, FAT3, FAT4, FBLN7, FBXL13, FBXL7, FBXO15, FBXO25, FBXO47, FBXW7, FCGR2C, FDFT1, FECH, FER, FERMT1, FETUB, FGD4, FGF12, FGF13, FGF14,
FGF18, FGF2, FGF20, FGFBP2, FGFR3, FHDC1, FHIP1B, FHIT, FICD, FIGN, FILIP1L, FKBP1C, FKBP5, FLI1, FLNB, FLRT3, FLT1, FMC1, FMN1, FMN2, FMO1, FMO4, FN1, FNDC3A, FNDC7,
FNIP1, FOLR1, FOXA2, FOXD1, FOXD4L1, FOXG1, FOXJ3, FOXL1, FOXN2, FOXN3, FOXP1, FOXP2, FOXQ1, FREM1, FRG2C, FRK, FRMD1, FRMD4A, FRMD6, FRMPD4, FRS2, FRYL, FSCB, FSHR, FSTL4,
FSTL5, FTMT, FTO, FUT9, FZD6, G2E3, GABBR1, GABBR2, GABRA2, GABRB1, GABRB3, GABRG2, GABRQ, GADD45G, GADL1, GALNT15, GALNT17, GALNT5, GALNTL6, GALR1, GAREM1, GAS1, GASK1A, GASK1B, GATA1,
GATA3, GCNT2, GCSAML, GDA, GDE1, GET1, GFI1, GFPT2, GFRA2, GFRAL, GGNBP1, GHITM, GHR, GIMAP8, GK2, GLB1, GLDC, GLE1, GLI2, GLI3, GLIS1, GLIS2, GLIS3, GLRX3, GLS,
GLT8D2, GLUD2, GLYR1, GMDS, GNA11, GNAI1, GNAZ, GNB1, GNB4, GNG7, GNPDA2, GNPNAT1, GOLGA3, GOLGA6L10, GOLIM4, GOLT1A, GOT2, GPAM, GPAT3, GPATCH2, GPC1, GPC3, GPC5, GPC6, GPR101,
GPR12, GPR150, GPR176, GPR183, GPR22, GPR26, GPR45, GPR75-ASB3, GPSM1, GRAMD1B, GRAMD2B, GRIA3, GRIA4, GRIK2, GRIN2B, GRIP1, GRK5, GRK6, GRK7, GRM3, GRM5, GRM7, GRM8, GRPR, GRXCR1,
GSDMC, GSDME, GSE1, GSG1, GSG1L, GSTK1, GSTM5, GSX1, GSX2, GTSCR1, GUCY1A2, GUCY2C, GULP1, GYG1, GYPC, H2BC7, H6PD, HABP4, HACE1, HAGH, HAND2, HAPLN1, HAPSTR1, HAS2, HAVCR2,
HBS1L, HCN1, HCN4, HDAC6, HDAC9, HDGFL1, HDX, HEATR4, HECTD3, HECW1, HECW2, HELQ, HEMK2, HEPACAM2, HEPHL1, HERC4, HEXIM1, HEYL, HIBCH, HIF3A, HIGD2B, HIPK3, HIRA, HIVEP3, HK1,
HLA-C, HLA-DQA1, HLA-G, HMBOX1, HMCN1, HMCN2, HMGB4, HMHB1, HNF1A, HNMT, HNRNPA0, HNRNPD, HNRNPH2, HNRNPM, HOMER2, HORMAD2, HPF1, HPSE2, HRH3, HRH4, HRK, HS2ST1, HS3ST1, HS3ST3A1, HS3ST3B1,
HS3ST4, HS3ST5, HS6ST2, HSCB, HSD17B11, HSD17B4, HSF2, HSPB8, HTR1E, HTR2A, HTR2C, HTR7, HTRA2, HUNK, HYLS1, ICA1, ICA1L, ICAM5, ICE1, ICOS, ID2, IDO1, IER3, IFFO2, IFNA1,
IFNA8, IFNAR1, IFT74, IFT80, IFTAP, IGF1, IGF2BP1, IGFBP5, IGFBP7, IGSF21, IKZF2, IL17REL, IL1A, IL1B, IL1RAPL1, IL1RAPL2, IL20RA, IL2RA, IL34, IL40, IL7, IL7R, ILKAP, IMMP1L, IMMP2L,
IMPDH1, IMPG1, IMPG2, ING1, ING3, INHBA, INHBB, INPP5F, INSC, INSYN2A, INTS10, INTS14, INTS6L, INTS7, INTU, IPMK, IPO11, IPO5, IPPK, IQCE, IQCJ-SCHIP1, IQCK, IQGAP1, IQSEC1, IQUB,
IRAK1BP1, IRF2BP2, IRF4, IRS1, IRX1, IRX2, IRX4, IRX5, ISX, ITFG1, ITGA2B, ITGA4, ITGA8, ITGAL, ITGB8, ITM2A, ITPKB, ITPRID2, IYD, IZUMO3, JAKMIP1, JAM2, JARID2, JAZF1, JMJD1C,
JRKL, KANSL1, KARS1, KAT6B, KATNAL1, KAZN, KBTBD8, KCNA4, KCNA5, KCNAB1, KCNB1, KCNC2, KCND2, KCND3, KCNE5, KCNG1, KCNH1, KCNH5, KCNH7, KCNH8, KCNIP2, KCNIP4, KCNJ10, KCNJ2, KCNJ3,
KCNK12, KCNK5, KCNMA1, KCNMB2, KCNMB4, KCNN2, KCNN3, KCNQ1, KCNQ5, KCNT1, KCNT2, KCNU1, KCNV1, KCTD1, KCTD15, KCTD8, KDM4A, KDM4B, KDM6A, KHDRBS2, KHDRBS3, KIAA0319, KIAA0513, KIAA0825, KIAA1217,
KIF13A, KIF16B, KIF18A, KIF21A, KIF21B, KIF26A, KIF2A, KIF2B, KIF3C, KIF4A, KIF4B, KIF5C, KIRREL1, KIRREL3, KL, KLF12, KLF14, KLF3, KLF5, KLHDC1, KLHL1, KLHL13, KLHL2, KLHL29, KLHL3,
KLHL4, KLHL5, KLHL6, KLRD1, KRABD4, KRT77, KSR2, KYNU, L3HYPDH, L3MBTL3, L3MBTL4, LAMA2, LAMA4, LAMC2, LAPTM4B, LARGE1, LARP6, LBP, LBX1, LCORL, LECT2, LGALSL, LHFPL3, LHFPL4, LHFPL6,
LHX2, LHX3, LIG4, LINC00692, LINC00999, LINC01098, LINC01100, LINC01549, LINC01550, LINC01561, LINC02872, LINC02877, LINC02898, LINC02902, LINC02907, LINC02911, LINC02914, LINC02915, LINC03041, LINGO1, LINGO2, LIX1, LLPH, LMBR1, LMCD1,
LMF2, LMO2, LMO3, LMO7, LMO7DN, LMX1A, LNX1, LPA, LPAR1, LPAR3, LPIN1, LPO, LPP, LRATD1, LRATD2, LRCH2, LRFN2, LRFN5, LRGUK, LRMDA, LRP1B, LRPPRC, LRRC27, LRRC37B, LRRC3B,
LRRC40, LRRC4C, LRRC66, LRRC7, LRRIQ3, LRRN1, LRRTM1, LRRTM3, LRRTM4, LSAMP, LSM12, LSM14B, LTA4H, LTBR, LUZP2, LY86, LY9, LYPD6, LYPLAL1, LYRM4, LYRM7, LZTS1, M1AP, MACROD2, MACROH2A1,
MAEA, MAFB, MAFK, MAGEA10, MAGEB10, MAGEB16, MAGEB5, MAGEC1, MAGI1, MAGI2, MAGI3, MALRD1, MALSU1, MAML3, MANBA, MANEA, MAOA, MAP2K5, MAP3K1, MAP3K13, MAP3K7, MAP7D1, MAPK8IP2, MAPKAP1, MARCHF1,
MARCHF2, MARCHF5, MARCKS, MAST2, MAST4, MAT2A, MAT2B, MBD2, MBIP, MBL2, MBNL2, MBOAT1, MBP, MC3R, MC4R, MCC, MCF2L, MCHR2, MCOLN3, MCPH1, MCTP1, MCTP2, MDFIC, MDGA2, ME3,
MEAK7, MECOM, MED10, MED13L, MEF2C, MEGF10, MEGF11, MEGF9, MEI4, MEIS1, MEIS2, MEMO1, MEP1A, MEPE, METAP1D, METRNL, METTL15, METTL4, METTL8, MEX3B, MEX3C, MFF, MFHAS1, MFSD2B, MFSD6L,
MGAT3, MGAT4C, MGAT5, MGMT, MGST2, MICU1, MICU2, MID1, MIR646HG, MIS18BP1, MITF, MKI67, MKX, MLLT3, MLN, MLPH, MLXIPL, MLYCD, MME, MMP10, MMP16, MMP2, MMP3, MMS19, MMUT,
MN1, MNDA, MOB4, MOCS2, MOGAT1, MOGAT3, MORN5, MPDZ, MPP4, MPP7, MREG, MRGPRX2, MROH5, MRPL1, MRPL39, MSH6, MSL3, MSR1, MSRA, MSX1, MSX2, MTAP, MTHFD1L, MTHFS, MTMR9,
MTPN, MTRNR2L12, MTRNR2L13, MTUS2, MTX2, MUC12, MUCL1, MYC, MYCBP2, MYH4, MYL2, MYLIP, MYLK, MYO10, MYO16, MYO1D, MYO1G, MYO3A, MYO3B, MYO5B, MYO6, MYOCD, MYOM1, MYPN, MYRFL,
MYSM1, NAALADL2, NAB1, NAF1, NALCN, NALF1, NALF2, NAMPTP1, NAT2, NAV2, NAV3, NBEA, NBEAL1, NCALD, NCAM1, NCAM2, NCAPG2, NCEH1, NCK2, NCOR1, NCOR2, NDEL1, NDFIP2, NDP, NDST3,
NDST4, NDUFS1, NDUFV2, NEBL, NEDD1, NEDD4, NEFM, NEGR1, NEK10, NEK3, NELL2, NEO1, NET1, NEUROD6, NEXMIF, NFIA, NFIL3, NFKB1, NFKB2, NFKBIA, NFX1, NFYC, NGEF, NGF, NHP2,
NHS, NIN, NKD1, NLGN4X, NMBR, NMNAT2, NMUR2, NOAZFP, NOP58, NOTCH4, NOVA1, NOX3, NPAP1, NPAS2, NPAS3, NPAT, NPFFR2, NPHP1, NPHP4, NPLOC4, NPPB, NPSR1, NPVF, NPY, NR0B2,
NR2F1, NR3C1, NR3C2, NR4A2, NR5A2, NR6A1, NRCAM, NREP, NRG1, NRG3, NRIP1, NRP1, NRSN1, NRXN1, NRXN2, NRXN3, NSD3, NSMCE3, NSMCE4A, NSUN3, NT5DC3, NT5M, NTF3, NTM, NTMT2,
NTNG1, NTNG2, NTRK3, NTSR1, NUAK2, NUCB2, NUDT12, NUF2, NUP107, NUP35, NUP37, NUP50, NUP93, NUS1, NUSAP1, NUTM2D, NWD2, NXNL2, NXPH1, NXPH2, NYAP2, OAZ2, OBI1, OGFRL1, OLA1,
OLFM2, OLFM3, OLFM4, OLIG3, OMG, ONECUT1, OOSP2, OPCML, OR13A1, OR13C3, OR14I1, OR14J1, OR1B1, OR1E1, OR1G1, OR1M1, OR2T12, OR4K13, OR52B6, OR52K2, OR5B12, ORC1, ORC4, ORC5, OSBPL10,
OSCP1, OSR1, OSTF1, OTC, OTOL1, OTOS, OTUD7A, OXR1, P2RY1, P3H2, PABPC4L, PACRG, PAG1, PAICS, PAK3, PAK5, PALD1, PALLD, PALMD, PANX1, PAPOLA, PAPOLG, PAPPA2, PAPSS1, PAQR5,
PARD3, PARD3B, PARG, PARM1, PARP11, PARP8, PARVB, PATJ, PAX1, PAX5, PAX9, PAXIP1, PBX1, PBX3, PCBP3, PCCA, PCDH10, PCDH15, PCDH17, PCDH18, PCDH19, PCDH7, PCDH9, PCDHA1, PCDHB4,
PCDHGA10, PCDHGA2, PCGF5, PCLO, PCM1, PCNX1, PCNX4, PCOLCE2, PCSK1, PDCD5, PDCD6IP, PDE10A, PDE1B, PDE1C, PDE3A, PDE3B, PDE4B, PDE4D, PDE5A, PDE9A, PDGFA, PDGFD, PDGFRA, PDIA5, PDIA6,
PDIK1L, PDK4, PDSS2, PDZRN4, PEBP4, PELI1, PELP1, PFKP, PFN2, PGC, PGRMC2, PHACTR1, PHACTR4, PHF14, PHF19, PHF20L1, PHIP, PHYH, PI4K2B, PIAS2, PIBF1, PIEZO2, PIGH, PIK3AP1, PIK3C2A,
PIK3C2G, PIK3C3, PIKFYVE, PITX1-AS1, PIWIL4, PKDCC, PKIA, PKN1, PKNOX1, PKNOX2, PLA2G4A, PLA2G4B, PLA2G5, PLA2G6, PLAC1, PLB1, PLCB1, PLCB4, PLCG2, PLCH1, PLCL1, PLCXD3, PLEKHA5, PLEKHA6, PLEKHA7,
PLEKHG7, PLPP3, PLPP7, PLSCR1, PLXDC2, PLXNA2, PLXNA4, PLXNB3, PMAIP1, PMS1, PNLIPRP2, PNMA5, PNN, PNPLA8, PNPT1, POC5, POFUT3, POGK, POLQ, POLR1A, POLR1F, POLR2J, POM121L12, POM121L2, POT1,
POU1F1, POU2AF1, POU2AF2, POU2F1, POU3F2, POU3F3, POU3F4, POU5F1B, PPARG, PPARGC1A, PPFIBP2, PPM1D, PPP1R12B, PPP1R16B, PPP1R9A, PPP2R2B, PPP2R3A, PPP3CA, PPP4R3A, PRB1, PRDM1, PRDM11, PRDM2, PRDM5, PRELID2,
PREX1, PREX2, PRF1, PRIM2, PRKAA2, PRKAR1B, PRKCA, PRKCE, PRKCQ, PRKD3, PRKG1, PRKN, PRKRIP1, PRKX, PRLHR, PRMT6, PROM2, PROX1, PRR12, PRR14L, PRR20A, PRR32, PRR33, PRR4, PRR5,
PRSS48, PRSS58, PRTFDC1, PRUNE2, PSAT1, PSD3, PSG8, PSMD12, PSMD14, PSMD7, PSRC1, PTCD3, PTCHD1, PTDSS1, PTGES, PTGR3, PTGS2, PTH2R, PTHLH, PTK2, PTP4A1, PTP4A2, PTPN22, PTPRD, PTPRG,
PTPRJ, PTPRK, PTPRM, PTPRN, PTPRT, PUM3, PXDNL, PXYLP1, QSER1, RAB10, RAB13, RAB21, RAB28, RAB29, RAB31, RAB6C, RAB7A, RABL6, RAD18, RAD51, RAD51B, RADIL, RADX, RALA, RALGAPA1,
RALGAPA2, RALYL, RANBP1, RANBP17, RAP1GAP2, RAP2A, RAPGEF2, RAPGEF5, RAPGEF6, RAPH1, RARB, RASA3, RASAL2, RASEF, RASGEF1B, RASGRF1, RASL11A, RASSF8, RB1, RBFOX1, RBM12B, RBM26, RBM46, RBM48, RBMS1,
RBMS3, RBMX, RBP3, RCAN2, RCL1, RCOR3, REG1B, RELN, RELT, RERE, RERGL, REV1, RFPL4B, RFTN1, RFTN2, RFX3, RFX4, RGL1, RGMB, RGPD1, RGS10, RGS20, RGS22, RGS3, RGS7,
RHOJ, RHOU, RHPN1, RIMBP3C, RIMS1, RIMS2, RIPK2, RIPOR2, RLF, RLN2, RNASEL, RND3, RNF133, RNF14, RNF144A, RNF144B, RNF150, RNF180, RNF215, RNF216, RNF217, RNF32-DT, RNH1, ROBO1, ROBO2,
RORA, RORB, RP1L1, RP2, RPA2, RPAP3, RPGR, RPH3A, RPIA, RPL10L, RPP21, RPS24, RPS27L, RPS6, RPS6KA2, RPS6KA3, RPS6KA5, RPS6KC1, RPTOR, RRBP1, RREB1, RRM2, RS1, RSPO2, RTP4,
RYR2, RYR3, S100A7A, S1PR1, SAE1, SAMD13, SAMD3, SAMD4B, SAMD5, SAMTOR, SAP30L, SASH3, SATB1, SATL1, SAXO5, SAYSD1, SBF2, SBSPON, SCAF8, SCAND3, SCD5, SCEL, SCFD2, SCGB3A2, SCGN,
SCML4, SCPEP1, SCRG1, SCRIB, SDC3, SDC4, SDK1, SDK2, SEC16B, SEC61B, SEL1L, SEMA3A, SEMA3D, SEMA4A, SEMA5A, SEMA6A, SEMA6D, SENP1, SEPTIN9, SERPINA12, SETBP1, SETD2, SFMBT2, SFPQ, SFRP2,
SFRP4, SFSWAP, SGCD, SGCG, SGCZ, SGK3, SGO1, SH2B3, SH2D4A, SH2D4B, SH3BGRL, SH3BP2, SH3BP4, SH3GL2, SH3GLB1, SH3PXD2A, SH3RF1, SH3RF3, SH3TC2, SH3YL1, SHANK2, SHISA9, SHOC2, SHPRH, SHQ1,
SI, SIAE, SIK1, SIM2, SIN3A, SIPA1L1, SIPA1L2, SIRPA, SIRPG, SIX2, SKI, SKIC2, SLAIN1, SLC10A2, SLC12A2, SLC14A2, SLC16A4, SLC16A7, SLC17A4, SLC17A5, SLC1A5, SLC24A2, SLC24A4, SLC25A26, SLC25A5,
SLC25A51, SLC26A11, SLC26A7, SLC28A1, SLC28A3, SLC29A1, SLC2A1, SLC30A10, SLC30A8, SLC35B3, SLC35D1, SLC35F1, SLC35F3, SLC35H1, SLC38A2, SLC38A4, SLC39A10, SLC39A11, SLC41A3, SLC43A2, SLC4A10, SLC4A3, SLC4A7, SLC52A3, SLC5A12,
SLC5A4, SLC5A5, SLC60A2, SLC66A1LP, SLC66A3, SLC6A11, SLC6A14, SLC6A15, SLC71A3P, SLC7A11, SLC7A8, SLC8A3, SLC9A3, SLC9A5, SLC9A9, SLC9C1, SLCO1B1, SLCO1C1, SLIT2, SLITRK1, SLITRK2, SLITRK3, SLITRK6, SLX4, SMAD3,
SMAP1, SMARCA1, SMARCA2, SMC2, SMG6, SMG9, SMIM13, SMIM2, SMIM29, SMLR1, SMNDC1, SMOC2, SMPX, SMYD2, SMYD3, SNAP91, SNCAIP, SNRK, SNRNP48, SNTB1, SNTG2, SNTN, SNX10, SNX16, SNX20,
SNX24, SNX29, SNX8, SOD2, SOHLH2, SORBS1, SORBS2, SORCS1, SORCS2, SORL1, SOS1, SOX11, SOX14, SOX2, SOX4, SOX5, SOX6, SOX9, SP140L, SP3, SP4, SPAG16, SPANXB1, SPANXN1, SPANXN2,
SPART, SPATA13, SPATA17, SPATA31D1, SPATA31E1, SPESP1, SPHK1, SPHKAP, SPIDR, SPIN4, SPINK4, SPMIP3, SPOCK1, SPOPL, SPP2, SPRED2, SPRY2, SPTA1, SPTLC1, SREK1, SRL, SRPK2, SRRM1, SRSF6, SS18,
SSH1, SSH2, SSX1, ST3GAL3, ST3GAL4, ST6GAL1, ST6GALNAC3, ST8SIA4, STAC, STAG2, STARD3, STARD4, STAU2, STC1, STC2, STEAP4, STIM2, STK17B, STK24, STK31, STK32B, STK32C, STK33, STK39, STOX2,
STPG2, STS, STT3B, STX11, STX12, STX17, STX18, STX8, STXBP4, STXBP5L, STXBP6, STYXL1, SUB1, SUCLA2, SUCLG1, SUCLG2, SUDS3, SUGCT, SULF1, SULT1E1, SURF2, SUSD1, SV2B, SV2C, SVOPL,
SWAP70, SYCP2L, SYNCRIP, SYNE1, SYNE2, SYNJ2, SYNPO2L, SYNPR, SYT1, SYT14, TAB3, TACR1, TACR3, TAFA4, TAFA5, TAGLN2, TAOK3, TAP2, TAS2R41, TASP1, TBC1D1, TBC1D13, TBC1D22A, TBC1D25, TBC1D32,
TBC1D5, TBCEL, TBL1XR1, TBX15, TBX18, TBX22, TBX3, TC2N, TCAF1, TCAIM, TCEAL2, TCERG1, TCERG1L, TCF20, TCF4, TCF7L2, TCHHL1, TDRD15, TDRD3, TDRD9, TECRL, TENM1, TENM2, TENM3, TENM4,
TENT4A, TEP1, TERF2IP, TET2, TEX13A, TFAP2B, TFAP2C, TFCP2, TFCP2L1, TFEC, TGFBR2, TGFBR3, TGIF2LX, TGM7, THAP4, THBS2, THG1L, THNSL2, THOC5, THRB, THSD4, THSD7B, TIAM1, TIGD4, TIMM21,
TIMMDC1, TJP2, TLE1, TLE3, TLE4, TLL1, TLR4, TM4SF19, TM7SF3, TMC1, TMC3, TMEFF2, TMEM114, TMEM120B, TMEM131, TMEM132C, TMEM132D, TMEM143, TMEM161A, TMEM163, TMEM165, TMEM167A, TMEM178B, TMEM183A, TMEM184B,
TMEM196, TMEM202, TMEM229A, TMEM232, TMEM247, TMEM248, TMEM253, TMEM266, TMEM273, TMEM38B, TMEM47, TMEM71, TMPRSS11D, TMPRSS11F, TMPRSS15, TMTC1, TMTC2, TNFAIP3, TNFAIP6, TNFRSF11B, TNFRSF21, TNFSF10, TNFSF11, TNFSF4, TNIK,
TNIP1, TNKS2, TNMD, TNNT1, TNR, TNRC6A, TNS3, TOM1L1, TOM1L2, TOMM20, TOR3A, TP53AIP1, TP53BP1, TPBG, TPCN2, TPK1, TPRG1, TPST1, TPT1, TPTE2, TRABD2B, TRAF3IP2, TRAFD1, TRAK1, TRAPPC9,
TRDN, TRHDE, TRIB1, TRIB2, TRIM24, TRIM26, TRIM27, TRIM29, TRIM33, TRIM36, TRIM44, TRIML1, TRIO, TRIQK, TRPC3, TRPC6, TRPM3, TRPS1, TRPV5, TRUB1, TSHB, TSHZ2, TSHZ3, TSLIG3A, TSLIG3B,
TSN, TSPAN5, TSPAN9, TTC14, TTC29, TTC32, TTC33, TTC7B, TTLL11, TTLL5, TTLL7, TTN, TUBB4A, TUBGCP3, TULP1, TULP4, TUSC1, TWIST1, TWIST2, TXN, TXNL1, TXNL4B, TXNRD2, TXNRD3, TYRP1,
TYW1, TYW3, UAP1, UBASH3B, UBE2D2, UBE2E1, UBE2E2, UBE2E3, UBE2L3, UBE2QL1, UBE2U, UBE3A, UBL3, UBLCP1, UBQLN1, UBQLN4, UBTD2, UBXN2B, UGP2, UGT2A2, UGT2B7, ULK4, UNC119, UNC13C, UNC5C,
UNC5D, UNC79, UNCX, UPK2, UPP2, UQCRFS1, URGCP, USF3, USH2A, USP14, USP25, USP26, USP27X, USP40, USP43, USP46, USP48, USP6NL, USP9X, UST, UTP20, UTRN, UVRAG, UXS1, VAMP5,
VAMP8, VAV3, VCAM1, VCX, VCX3A, VEGFC, VIM, VIT, VLDLR, VMA21, VMA22, VNN1, VPREB1, VPS13C, VPS41, VRK1, VRK2, VSIR, VSTM2B, VWA3A, VWC2, VWC2L, WAPL, WASF3, WASHC3,
WDCP, WDFY2, WDR17, WDR25, WDR33, WDR59, WDR70, WDR72, WDR75, WDR91, WFS1, WHRN, WIF1, WIPF1, WNT4, WNT8B, WNT9A, WWC2, WWOX, WWP1, WWTR1, XCL2, XKR4, XPNPEP1, XPO1,
XPR1, XRCC4, XXYLT1, XYLB, XYLT1, YEATS2, YIPF5, YTHDF3, YWHAQ, ZBBX, ZBED3, ZBTB10, ZBTB11, ZBTB25, ZBTB40, ZBTB43, ZC2HC1A, ZC3H12A, ZC3H12C, ZCCHC12, ZCCHC2, ZDHHC3, ZEB2, ZFAT, ZFHX3,
ZFHX4, ZFP14, ZFP36L2, ZFP37, ZFP42, ZFP64, ZFYVE9, ZHX2, ZHX3, ZIC1, ZIC3, ZKSCAN2, ZKSCAN4, ZKSCAN8, ZMAT3, ZNF124, ZNF148, ZNF195, ZNF208, ZNF217, ZNF229, ZNF264, ZNF275, ZNF322, ZNF326,
ZNF335, ZNF385D, ZNF391, ZNF395, ZNF396, ZNF41, ZNF423, ZNF462, ZNF474, ZNF486, ZNF487, ZNF503, ZNF512B, ZNF518B, ZNF519, ZNF521, ZNF532, ZNF557, ZNF608, ZNF678, ZNF683, ZNF786, ZNF787, ZNF804B, ZNF81,
ZNF814, ZNF827, ZNF83, ZNF831, ZNF92, ZPLD1, ZSCAN18, ZSWIM4, ZWINT, ZZEF1

Gene set: Lymphocyte count 30120 raw
